Organism: Homo sapiens
Source: Enrichr library Rummagene signatures
Set type: gene sets mined from supplementary tables of open-access papers
Resource: https://rummagene.com/

Labelled down (19):
TSHR, ALX4, SAA2, PARP2, LAMTOR5, RBX1, SAA1, VEGFA, NEBL, APELA, ATP6AP2, SRCIN1, ALDH1L1, ANGPT4, RASSF2, CYBRD1, IGFBP7, BPNT1, PCSK5

Set: PMC9538974-JCB 202111137 TableS3.xlsx-AD16 EX527 Down Genes GO BP-Unnamed 94
Study: PMC9538974
